Set: MAP2K7
Species: Homo sapiens
Database: Harmonizome dataset NURSA Protein-Protein Interactions
Description: mitogen-activated protein kinase kinase 7. The protein encoded by this gene is a dual specificity protein kinase that belongs to the MAP kinase kinase family. This kinase specifically activates MAPK8/JNK1 and MAPK9/JNK2, and this kinase itself is phosphorylated and activated by MAP kinase kinase kinases including MAP3K1/MEKK1, MAP3K2/MEKK2,MAP3K3/MEKK5, and MAP4K2/GCK. This kinase is involved in the signal transduction mediating the cell responses to proinflammatory cytokines, and environmental stresses. Alternative splicing results in multiple transcript variants. [provided by RefSeq, Jul 2014] (NCBI Entrez Gene Database, 5609)
Link: http://www.ncbi.nlm.nih.gov/gene/5609
Set type: interacting protein
Association: protein-protein associations by co-occurrence of proteins in complexes recovered using IP-MS
Measurement: protein complex by immuno-precipitation followed by mass spectrometry

Genes (2):
- NCAPG (non-SMC condensin I complex subunit G)
- DDX42 (DEAD-box helicase 42)
